Organism: Homo sapiens
Source: Harmonizome dataset GO Biological Process Annotations 2023
Set type: biological process
Association: gene-biological process associations from curated gene annotations
Measurement: association by literature curation

Genes (7):
SRM SMS SLC38A2 SMOX AMD1 SAT1 PAOX

Gene set: polyamine biosynthetic process
The chemical reactions and pathways resulting in the formation of polyamines, any organic compound containing two or more amino groups. (Gene Ontology, GO_0006596)
Link: http://amigo.geneontology.org/amigo/term/GO_0006596
